# symmetric cell division (GO:0098725)

Organism: Homo sapiens
Source: miEAA, GO Annotations indirect mature

microRNAs (20):
hsa-miR-10a-5p, hsa-miR-10b-5p, hsa-miR-1913, hsa-miR-221-3p, hsa-miR-222-3p, hsa-miR-29a-3p, hsa-miR-3144-5p, hsa-miR-3189-5p, hsa-miR-324-3p, hsa-miR-3649, hsa-miR-4758-3p, hsa-miR-486-5p, hsa-miR-492, hsa-miR-504-5p, hsa-miR-5193, hsa-miR-5699-5p, hsa-miR-660-3p, hsa-miR-6791-3p, hsa-miR-6829-3p, hsa-miR-6849-3p
